# negative regulation of RNA polymerase II regulatory region sequence-specific DNA binding (GO:1903026)

Organism: Mus musculus
Source: miEAA, GO Annotations indirect mature

microRNAs (7):
- mmu-miR-205-5p
- mmu-miR-136-5p
- mmu-miR-324-3p
- mmu-miR-182-5p
- mmu-miR-223-3p
- mmu-miR-27a-3p
- mmu-miR-25-3p
